Organism: Homo sapiens
Source: Gene Ontology annotations
Aspect: cellular component
Evidence codes: IDA direct assay; IEA electronic annotation; ISS sequence or structural similarity; TAS traceable author statement

Genes annotated directly (6):
- SIN3B (SIN3 transcription regulator family member B): located in, IEA
- PCGF3 (polycomb group ring finger 3): colocalizes with, ISS; IEA
- XIST (X inactive specific transcript): located in, TAS PMID:31048766
- CDK2 (cyclin dependent kinase 2): located in, IEA
- FIRRE (firre intergenic repeating RNA element): located in, IDA PMID:24463464
- PCGF5 (polycomb group ring finger 5): colocalizes with, ISS; IEA

Further genes annotated to more specific terms (4):
- LRIF1 (ligand dependent nuclear receptor interacting factor 1)
- MACROH2A1 (macroH2A.1 histone)
- MACROH2A2 (macroH2A.2 histone)
- SMCHD1 (structural maintenance of chromosomes flexible hinge domain containing 1)

GO term: X chromosome
The sex chromosome present in both sexes of species in which the male is the heterogametic sex. Two copies of the X chromosome are present in each somatic cell of females and one copy is present in males.
Identifier: GO:0000805
Parent terms: is a sex chromosome
Child terms with annotated genes: Barr body (5)
